Adrenomyeloneuropathy
Homo sapiens, DisGeNET, all sources

UMLS: C1527231
Class: Disease or Syndrome

Score 0.3 or more (6):
- ABCD1 (ATP binding cassette subfamily D member 1)
- HMOX1 (heme oxygenase 1)
- IFNG (interferon gamma)
- PEX13 (peroxisomal biogenesis factor 13)
- SOD2 (superoxide dismutase 2)
- PEX26 (peroxisomal biogenesis factor 26)

Score below 0.1, mostly text-mined (32):
- POMC (proopiomelanocortin)
- AMN (amnion associated transmembrane protein)
- PLXNA2 (plexin A2)
- PMP22 (peripheral myelin protein 22)
- SLC27A2 (solute carrier family 27 member 2)
- ALB (albumin)
- ABCD2 (ATP binding cassette subfamily D member 2)
- APRT (adenine phosphoribosyltransferase)
- CD1D (CD1d molecule)
- CDX2 (caudal type homeobox 2)
- DMPK (DM1 protein kinase)
- GJB1 (gap junction protein beta 1)
- IL1B (interleukin 1 beta)
- CXCL8 (C-X-C motif chemokine ligand 8)
- MFAP1 (microfibril associated protein 1)
- POU5F1 (POU class 5 homeobox 1)
- PRKAA1 (protein kinase AMP-activated catalytic subunit alpha 1)
- ABCD3 (ATP binding cassette subfamily D member 3)
- ABCD4 (ATP binding cassette subfamily D member 4)
- BRD2 (bromodomain containing 2)
- TNF (tumor necrosis factor)
- TTR (transthyretin)
- SPHK1 (sphingosine kinase 1)
- PLA2R1 (phospholipase A2 receptor 1)
- SATB2 (SATB homeobox 2)
- TREM2 (triggering receptor expressed on myeloid cells 2)
- KRT20 (keratin 20)
- ELOVL1 (ELOVL fatty acid elongase 1)
- MBOAT2 (membrane bound glycerophospholipid O-acyltransferase 2)
- GPAT2 (glycerol-3-phosphate acyltransferase 2, mitochondrial)
- POU5F1P3 (POU class 5 homeobox 1 pseudogene 3)
- POU5F1P4 (POU class 5 homeobox 1 pseudogene 4)
